Transcription factor: LHX2 (LIM homeobox 2)
Species: Homo sapiens
Database: ChEA3 tissue library, upper GI
Content: genes co-expressed with the factor in samples of this tissue

Co-expressed genes (300):
PAQR9, PDCL3P6, RP11-240B13.2, RP11-255M6.1, NYAP1, MRGPRX1, SGO1P2, SUMO1P1, MEMO1P3, MRGPRX2, RP11-71H17.1, LGI3, KRT18P36, RPL5P27, RP11-435F17.1, RP11-94D20.1, AC013470.6, RP11-220D10.1, CBLN3, MYH1, ELAVL2, AC079753.4, SIRPB2, DTX1, CLEC2L,
RP11-85G20.1, TMEM198, RPS4XP14, NALF2, PRKXP1, ZNF182, SCRT1, ACTBP11, EIF4BP6, PARL, RPS4XP18, HORMAD1, PHF21B, GAL3ST3, TNFSF11, RP11-1109M24.14, RP3-384D21.2, SLC6A17, SAMD5, CKS1BP7, ZNF660, PAX4, ZFP91-CNTF, TBX4, USH1C,
SHLD2P1, AC005014.5, BX842568.4, RP1-159A19.3, EEF1A1P19, FAM8A1, SV2B, HMGB1P31, KRTAP4-1, RP11-124G5.1, RP11-231N9.1, CHRNA5, RPS6KA1, SCX, RPL31P2, ZNF48, SECTM1, RP11-30L15.4, USH1G, GLP1R, KIF3B, EEF1DP1, FAM120A, PLEKHG7, CENPS-CORT,
TRAPPC14, RPS4XP6, RP11-715J22.1, RPS15AP5, ZRANB3, RAE1, FLJ42102, FOXD3, CNPY3, CFAP157, SUGT1P2, ANKEF1, RPS2P6, RPL30P2, RASSF9, RRP36, ZNF564, CTLA4, ATMIN, RP11-333A23.1, DNAJB1P1, SMAGP, TRADD, FASLG, P2RX3,
PLCD3, LRRC42, SYNPO2L, CYP3A51P, TLX3, TRIM60P19, KBTBD11, RUMY2, TTC7A, TDRKH, TENT4B, CDK16, RP11-5P22.1, DBT, HDGF, SYT2, TGIF1, ALYREF, CDT1, CELA2A, OGDHL, NANOS3, SINHCAF, RPL5P10, RP11-568J23.1,
GSTA9P, ACTR1A, RP11-1060J15.3, CACNA1B, TOMM40L, TMCO4, TH, TAF9, THAP12, NOTCH2P1, PAX3, PFN2, DYNLL2, F2RL2, LRRC9, RUMY3, CLIC6, SH2D3C, RPL5P14, ARSJ, TMEM156, PRPS2, PRKAB2, LINC00680, ZNF646,
SOX18, NUDT14, PRELID1P1, ADGRE2, MCPH1, PTTG2, TELO2, MAGI2, WNT7A, PLAAT2, PLCXD2, RP11-452N17.1, YWHAB, POLA2, TMEM178B, BIN1, XKR7, AMIGO2, PTH2R, SERPINA10, BRDT, DRC10, CCT3, MID2, RLIMP1,
PES1, EBLN2, MTND1P9, TNRC18P3, RSU1P2, RP11-350O14.18, ACOT7, SOX17, R3HDM2P2, RFC3, PACSIN1, RP11-44M6.3, AMIGO1, RPL35P9, ATIC, GORASP2, DLX2, KHK, RPL23AP85, SMOX, MARCHF11, HNRNPAB, ARVCF, EEF1A1P1, SGCG,
PIGX, RMI1, RP11-468E2.1, CFL1, AGPS, CTRL, VSNL1, HOMEZ, SLC39A1, AADACP1, LYSET, CTNNBIP1, KCNJ12, HDAC9, CACNG3, GTF2E1, BAZ1B, AC138517.6, RP11-84O12.2, MAP4K1, ABHD15, RP5-1198O20.5, RPL10L, EPB41L4A, RP11-415K20.1,
OMA1, PLN, MLYCD, FABP6, MMP3, RIN1, TRIM32, TPRKB, BMS1P13, MTCH1, NEIL2, SWSAP1, MRPL24, PFDN6, YES1, DYNLRB1, PSME1, GMIP, TMEM54, AGTRAP, RPS7P1, MPPED2, REEP6, CKLF, KLHL14,
TMPRSS12, CAND1, YWHAE, STAMBP, PATE2, CDH6, CS, RPL23AP41, SCAMP5, RPSAP54, BAGE2, CCAR2, ARL6IP6, ACVR2B, AC007325.2, UTP4, SSX2B, AP5Z1, ZNF674, RSL24D1, RAN, SEC61B, ADNP, ZIK1P1, CCZ1,
SLC4A1AP, DTNB, ELAC2, MTCO1P15, U2AF2, RUMY1, NDUFS1, CTD-2331H12.8, CNTROB, EHD1, SLC30A10, RP11-42D20.1, SEPTIN3, SEC24C, SLC25A19, PSMC6, CARD10, DCAF8L2, APMAP, MTMR1, HTR1DP1, ANKMY2, ELFN2, HSPH1, HCAR2
